# immunodeficiency 127

Organism: Xenopus tropicalis
Source: Alliance of Genome Resources disease annotations
Evidence codes: IEA electronic annotation

A primary immunodeficiency disease that is characterized by increased susceptibility to recurrent pulmonary infection with Mycobacterium tuberculosis and that has material basis in homozygous mutation in the TNF gene on chromosome 6p21.

Associated genes (1):
- tnf (tumor necrosis factor): implicated via orthology, IEA based on TNF (Hsa)

Identifier: DOID:0061092
Synonyms: IMD127; Immunodeficiency 127, mycobacteriosis, autosomal recessive
Parent terms: is a autosomal recessive disease; is a primary immunodeficiency disease
